Transcription factor: Ctnnb1 (catenin beta 1)
Species: Mus musculus
Database: TFLink, small- and large-scale evidence

Targets (162):
Sltm, Ccne1, Bglap2, Nktr, Stk31, Dpm1, E2f1, Ccn4, Limch1, Tbx3, Zfp428, Appl2, Brd3, Uba3, Sp5, Wnt6, Met, Foxa2, Myc, Fgfbp1, Gm10715, Tcf4, Slc2a1, Wnt4, Myf5,
Prkag2, Fndc7, Wnt1, Krtap6-2, Churc1, 2610021A01Rik, Prex1, Bmp8b, Inha, Ppard, Slc27a5, Pml, Or9s13, Sult2a5, Boll, Gm11168, Sgms1, Gabbr1, Vegfa, Mpc2, Gpld1, Smc3, Ift70b, Or2ab1, Rgs12,
Mmp7, Polr1b, Casp3, Furin, Ccnd1, Lect2, Gad2, Pctp, Cyp19a1, Neurog1, Pvalb, Glul, Polr2c, Gm10717, Ptk7, Slc2a13, Alg9, Vwa5b1, Hgfac, Prlr, Lifr, Zmynd12, Gna14, Bdkrb1, Zfp292,
Hyal5, Otx2, Gm21738, Mast2, Bcl2l1, Cdh1, Vegfd, Nfkbil1, Ndufa8, Cyp2b10, Tcf7l2, Jade1, Atg9b, Fam89b, Pdpk1, Runx2, Cdx1, Foxj1, Sulf1, Slco5a1, Ccl7, Pitx2, Mfsd11, Cdx4, Bcs1l,
Anpep, Zfp142, Bglap, Gast, Fgfr1, Gm10722, Dram1, Axin2, Lef1, Ctsl, Mitf, Atoh1, Cdx2, Hmgb2, Zdhhc19, Rapsn, Trpm8, Twist1, Ptgs2, Trmt44, Nr0b1, Gng10, Birc5, Cdpf1, Fas,
Notch1, Lhb, Bbc3, Msgn1, Ihh, Muc4, Amotl2, Pef1, Dzip1, Kcnmb2, Slc39a14, Nr6a1, Lhfpl2, Muc2, Fntb, Grem2, Lama2, Isl1, Usf2, Atrnl1, Mmp13, Tbcd, T, Pip4k2b, Mycn,
Ufd1, Or5ak23, Ephb2, Nanog, Gja1, Fgf8, Mcm6, Gm10719, Bmp4, Pdgfra, Btla, Atp6v1g2
